# brain glioma

Organism: Mus musculus
Source: Alliance of Genome Resources disease annotations
Evidence codes: IEA electronic annotation

A brain cancer that has material basis in glial cells.

Associated genes (20):
- Adam3 (ADAM metallopeptidase domain 3): implicated via orthology, IEA based on ADAM3A (Hsa)
- Bax (BCL2-associated X protein): marker via orthology, IEA based on Bax (Rno)
- Bcl2 (B cell leukemia/lymphoma 2): marker via orthology, IEA based on Bcl2 (Rno)
- Casp3 (caspase 3): implicated via orthology, IEA based on Casp3 (Rno)
- Egfr (epidermal growth factor receptor): implicated via orthology, IEA based on EGFR (Hsa)
- Fadd (Fas associated via death domain): marker via orthology, IEA based on Fadd (Rno)
- Fas (Fas cell surface death receptor): implicated via orthology, IEA based on Fas (Rno)
- Fasl (Fas ligand): implicated via orthology, IEA based on Faslg (Rno)
- Foxa1 (forkhead box A1): marker via orthology, IEA based on FOXA1 (Hsa)
- Gapdh (glyceraldehyde-3-phosphate dehydrogenase): marker via orthology, IEA based on Gapdh (Rno)
- Gapdhrt (glyceraldehyde-3-phosphate dehydrogenase, retrotransposed): marker via orthology, IEA based on Gapdh (Rno)
- Gapdhrt2 (glyceraldehyde-3-phosphate dehydrogenase, retrotransposed 2): marker via orthology, IEA based on Gapdh (Rno)
- H3f3a (H3.3 histone A): implicated via orthology, IEA based on H3-3A (Hsa)
- Kdr (kinase insert domain protein receptor): marker via orthology, IEA based on KDR (Hsa)
- Pik3cb (phosphatidylinositol-4,5-bisphosphate 3-kinase catalytic subunit beta): implicated via orthology, IEA based on Pi3K92E (Dme)
- Pik3cd (phosphatidylinositol-4,5-bisphosphate 3-kinase catalytic subunit delta): implicated via orthology, IEA based on Pi3K92E (Dme)
- Ptprb (protein tyrosine phosphatase receptor type B): marker via orthology, IEA based on PTPRB (Hsa)
- Vegfa (vascular endothelial growth factor A): marker via orthology, IEA based on VEGFA (Hsa)
- Xrcc1 (X-ray repair complementing 1): implicated via orthology, IEA based on XRCC1 (Hsa)
- Xrcc3 (X-ray repair complementing 3): implicated via orthology, IEA based on XRCC3 (Hsa)

Further genes annotated to more specific terms (8):
- Pdgfra (platelet derived growth factor receptor, alpha polypeptide)
- Eef2 (eukaryotic translation elongation factor 2)
- Mir139 (microRNA 139)
- Nf1 (neurofibromin 1)
- Lrrc32 (leucine rich repeat containing 32)
- Ncam1 (neural cell adhesion molecule 1)
- Sufu (SUFU negative regulator of hedgehog signaling)
- Prkca (protein kinase C, alpha)

Identifier: DOID:0060108
Synonyms: Familial Glioma of Brain
Parent terms: is a brain cancer; is a high grade glioma
Child terms with annotated genes: brain glioblastoma multiforme (5); chordoid glioma (1); brain stem glioma (1); optic nerve glioma (1)
